Phenotype: decreased heart left ventricle anterior wall thickness
Species: Mus musculus
Database: Mouse Genome Informatics, Mammalian Phenotype annotations of single-gene genotypes
Description: decrease in the depth of the cardiac wall on the anterior side of the heart left ventricle
Identifier: MP:0014315
Synonyms: reduced heart left ventricle anterior wall thickness; thin left ventricular anterior wall
Parent terms: is a decreased heart left ventricle wall thickness

Genes whose perturbation gives this phenotype (1):
- Il6 (interleukin 6): Il6<tm1Kopf>/Il6<tm1Kopf> PMID:19234091
